Organism: Homo sapiens
Source: miEAA, miRPathDB WikiPathways mature

microRNAs (7):
hsa-miR-155-5p, hsa-miR-193b-3p, hsa-miR-30a-5p, hsa-miR-548u, hsa-miR-615-3p, hsa-miR-7161-5p, hsa-miR-8087

microRNA set: DNA Mismatch Repair
